negative regulation of pre-miRNA processing
Sus scrofa, Gene Ontology annotations

Any process that stops, prevents or reduces the frequency, rate or extent of pre-microRNA processing.

Identifier: GO:2000632
Synonyms: negative regulation of miRNA maturation; negative regulation of pre-microRNA processing
Parent terms: is a negative regulation of miRNA processing; is a regulation of pre-miRNA processing
Regulates: negatively regulates pre-miRNA processing
Aspect: biological process
Evidence codes: IBA biological aspect of ancestor; IEA electronic annotation

Genes annotated directly (1):
- BCDIN3D (BCDIN3 domain containing RNA methyltransferase): involved in, IBA; IEA
